nucleophagy
Drosophila melanogaster, Gene Ontology annotations

A form of autophagy, by which damaged or non-essential parts of the nucleus, or even an entire nucleus is degraded.

Identifier: GO:0044804
Synonyms: autophagy of nucleus
Parent terms: is a macroautophagy
Child terms with annotated genes: piecemeal microautophagy of the nucleus (11)
Aspect: biological process
Evidence codes: IBA biological aspect of ancestor

Genes annotated directly: involved in, IBA (5):
Atg10 Atg18a Atg18b Atg3 CG11975

Further genes annotated to more specific terms (11):
Aduk, Atg1, Atg12, Atg13, Atg17, Atg2, Atg4a, Atg4b, Atg5, Atg7, Atg9
